Disease: camptodactyly of fingers
Species: Homo sapiens
Database: GenCC gene-disease validity submissions
Identifier: MONDO:0007250

Genes (1):
- TLN2 (talin 2): limited (autosomal dominant, Ambry Genetics)
